Organism: Mus musculus
Source: Rat Genome Database disease ontology annotations
Evidence codes: IAGP association of genotype and phenotype; ISO sequence orthology

Genes annotated directly (1):
- Nfix (nuclear factor I/X): IAGP from MouseDO; ISO from OMIM; ISO from ClinVar PMID:16199547

Disease: Malan syndrome
A bone development disease that is characterized by overgrowth, advanced bone age, macrocephaly, and dysmorphic facial features and that has material basis in heterozygous mutation in the NFIX gene on chromosome 19p13.13.
Identifier: DOID:0112102
Synonyms: Malan overgrowth syndrome; MALNS; SOTOS2; Sotos syndrome 2
Parent terms: is a autosomal dominant disease; is a bone development disease
